Organism: Mus musculus
Source: miEAA, GO Annotations indirect mature

microRNAs (10):
mmu-miR-129-5p, mmu-miR-149-5p, mmu-miR-15a-5p, mmu-miR-223-3p, mmu-miR-26a-5p, mmu-miR-30e-5p, mmu-miR-34b-5p, mmu-miR-375-3p, mmu-miR-669b-5p, mmu-miR-9-5p

microRNA set: COPI-coated vesicle (GO:0030137)
